RABEP1 (Homo sapiens): relations recorded in curated interaction databases

RABEP1 interacts with AATK (IntAct/BioGRID) [PMID 35384245]; ABI2 (IntAct/BioGRID) [PMID 32296183]; ACE2 (BioGRID) [PMID 34709727]; ACTR10 (BioGRID) [PMID 22863883]; ACTR1B (BioGRID) [PMID 22863883]; AIMP2 (IntAct/BioGRID) [PMID 32296183]; AP1G1 (IntAct/BioGRID/HPRD) [PMID 10747088, 11387476, 12042876, 12505986, 14665628, 14973137]; AP1G2 (IntAct/BioGRID/HPRD) [PMID 12505986, 14665628]; ATG16L1 (BioGRID) [PMID 37689310]; ATXN7 (IntAct/BioGRID) [PMID 21078624]; B2M (IntAct) [PMID 37100772]; BARD1 (IntAct/BioGRID) [PMID 32296183]; BET1 (IntAct/BioGRID) [PMID 29568061]; CAPZB (BioGRID) [PMID 35831314]; CASP3 (HPRD) [PMID 10608812]; CCDC120 (IntAct/BioGRID) [PMID 32296183]; CCDC183 (IntAct/BioGRID) [PMID 26186194, 28514442, 33961781]; CCDC186 (BioGRID) [PMID 33961781]; CCHCR1 (IntAct/BioGRID) [PMID 27173435]; CCND1 (BioGRID) [PMID 21988832]; CDC73 (IntAct/BioGRID) [PMID 32296183]; CDK18 (IntAct/BioGRID) [PMID 32296183]; CDKL3 (IntAct/BioGRID) [PMID 32296183]; CENPE (BioGRID) [PMID 33961781]; CEP57 (IntAct/BioGRID) [PMID 32296183].
RABEP1 interacts with CFAP53 (IntAct/BioGRID) [PMID 32296183]; CFTR (IntAct) [PMID 36012204]; CLINT1 (IntAct) [PMID 37100772]; CLIP1 (BioGRID) [PMID 33961781]; CLOCK (IntAct/BioGRID) [PMID 27173435]; CLTA (BioGRID) [PMID 34079125]; CSNK2A2 (IntAct/BioGRID) [PMID 26496610]; DCTN2 (BioGRID) [PMID 22863883]; DZIP3 (IntAct/BioGRID) [PMID 27173435]; ECPAS (BioGRID) [PMID 20682791]; EEA1 (BioGRID) [PMID 10458612, 10720461]; ELOA (IntAct/BioGRID) [PMID 32296183]; ESCO2 (IntAct/BioGRID) [PMID 32296183]; EXOC1 (IntAct/BioGRID) [PMID 28514442, 33961781]; EXOC4 (IntAct/BioGRID) [PMID 27173435]; EZR (IntAct/BioGRID) [PMID 29568061]; FAM50B (IntAct/BioGRID) [PMID 32296183]; FAM90A1 (IntAct/BioGRID) [PMID 32296183]; FAM9C (BioGRID) [PMID 33961781]; FGFR1 (IntAct/BioGRID) [PMID 35384245]; FOSL1 (BioGRID) [PMID 33961781]; GAP43 (BioGRID/HPRD) [PMID 9742146]; GGA1 (BIND/IntAct/BioGRID/HPRD) [PMID 10747088, 12505986, 14636058, 14637142, 14665628, 15143060 and 3 more]; GGA2 (IntAct/BioGRID/HPRD) [PMID 10747088, 11387476, 12505986, 14636058, 14665628, 16473621 and 2 more]; GGA3 (BIND/IntAct/BioGRID) [PMID 12505986, 12858162, 14665628, 16473621, 37100772].
RABEP1 interacts with GIT2 (IntAct/BioGRID) [PMID 27173435]; GOLGA5 (IntAct/BioGRID) [PMID 27173435]; GRIPAP1 (IntAct/BioGRID) [PMID 27173435]; GSK3A (BioGRID) [PMID 36779422]; GSK3B (BioGRID) [PMID 36779422]; HDAC1 (BioGRID) [PMID 34709266]; HERC2 (IntAct/BioGRID) [PMID 26186194, 28514442]; HERC2P9 (BioGRID) [PMID 33961781]; HMGN2 (IntAct/BioGRID) [PMID 30021884]; HNRNPL (BioGRID) [PMID 28611215]; HSF4 (IntAct/BioGRID) [PMID 25036637]; HSFY1 (IntAct/BioGRID) [PMID 25036637]; HSFY2 (IntAct/BioGRID) [PMID 25036637]; HUNK (BioGRID/HPRD) [PMID 11129044]; IFITM1 (BioGRID) [PMID 34709727]; IFITM3 (BioGRID) [PMID 34709727]; INSYN1 (BioGRID) [PMID 33961781]; ITSN1 (BioGRID) [PMID 22558309]; ITSN2 (BioGRID) [PMID 22558309, 26633357]; KCNH1 (IntAct) [PMID 22841712]; KCNJ2 (IntAct) [PMID 32541000]; KDM1A (BioGRID) [PMID 34709266]; KIF20A (BioGRID) [PMID 33961781]; KRT2 (BioGRID) [PMID 33961781]; KRT27 (BioGRID) [PMID 33961781].
RABEP1 interacts with KRT8 (BioGRID) [PMID 34079125]; KXD1 (BioGRID) [PMID 33961781]; LAMTOR1 (BioGRID) [PMID 34079125]; LENG1 (IntAct/BioGRID) [PMID 32296183]; LMBR1L (BioGRID) [PMID 31073040]; LTK (IntAct/BioGRID) [PMID 35384245]; MAP1LC3B (BioGRID) [PMID 31006538]; MAPT (IntAct) [PMID 35063084]; MAT2B (IntAct/BioGRID) [PMID 32296183]; MCRS1 (IntAct/BioGRID) [PMID 32296183]; N4BP2L2 (HPRD) [PMID 12505986]; NAA40 (BioGRID) [PMID 33916271]; NCAPD2 (BioGRID) [PMID 22863883]; NCKAP5L (IntAct/BioGRID) [PMID 27173435]; NEFL (IntAct/BioGRID) [PMID 28514442, 33961781]; NRIP1 (IntAct) [PMID 35914814]; NRSN1 (BioGRID) [PMID 33961781]; NTRK1 (BioGRID) [PMID 25921289]; ODAD3 (IntAct/BioGRID) [PMID 32296183]; OFD1 (IntAct/BioGRID) [PMID 26638075]; PELI2 (IntAct/BioGRID) [PMID 32296183]; PEX14 (BioGRID) [PMID 34079125]; PFN1 (BioGRID) [PMID 34079125]; PHF21A (BioGRID) [PMID 34709266]; PKN3 (IntAct/BioGRID) [PMID 27173435].
RABEP1 interacts with PKP2 (IntAct/BioGRID) [PMID 32296183]; PLEC (BioGRID) [PMID 22863883]; PRPF3 (IntAct/BioGRID) [PMID 32296183]; PSMA5 (BioGRID) [PMID 35831314]; PSMD9 (IntAct/BioGRID) [PMID 27173435]; PTPN11 (IntAct) [PMID 35384245]; PTPN23 (BioGRID) [PMID 34761192]; RAB11A (IntAct/BioGRID) [PMID 29568061, 34079125, 37232246]; RAB1A (BioGRID) [PMID 11718716]; RAB21 (BioGRID) [PMID 33961781]; RAB25 (BioGRID) [PMID 37232246]; RAB33B (BioGRID/HPRD) [PMID 11718716]; RAB4A (IntAct/BioGRID/HPRD) [PMID 9524117, 10720461, 11788822, 26430212, 32296183, 34079125 and 1 more]; RAB4B (IntAct/BioGRID) [PMID 32296183]; RAB5A (BIND/IntAct/BioGRID/HPRD) [PMID 8521472, 9045618, 9524117, 10720461, 11718716, 15328530 and 3 more]; RAB5B (IntAct) [PMID 18445495]; RAB5C (IntAct) [PMID 25114243]; RAB9A (BioGRID) [PMID 34079125]; RABEP2 (BioGRID) [PMID 10720461, 33961781]; RABGAP1L (IntAct/BioGRID) [PMID 27173435]; RABGEF1 (IntAct/DIP/BioGRID/HPRD) [PMID 9323142, 10720461, 11452015, 12505986, 17341663, 17450153 and 6 more]; RCOR1 (IntAct/BioGRID) [PMID 27173435, 34709266]; RGS17 (IntAct/BioGRID) [PMID 21988832]; RGS9BP (BioGRID) [PMID 33961781]; RIGI (BioGRID) [PMID 32513696].
RABEP1 interacts with RNF39 (IntAct/BioGRID) [PMID 32296183]; RUFY1 (BioGRID) [PMID 14617813]; SGTB (IntAct/BioGRID) [PMID 26496610]; SH3KBP1 (BioGRID) [PMID 33961781]; SLMAP (IntAct/BioGRID) [PMID 24255178, 24366813, 33961781]; SMARCC1 (BioGRID) [PMID 33961781]; SMU1 (BioGRID) [PMID 22939629]; SMURF1 (BioGRID) [PMID 20804422]; SNAP91 (BioGRID) [PMID 33961781]; SNAPIN (IntAct/BioGRID) [PMID 23414517]; SNW1 (IntAct/BioGRID) [PMID 32296183]; SRPK2 (BioGRID) [PMID 26167880]; STAR (IntAct/BioGRID) [PMID 32296183]; STX6 (BioGRID) [PMID 34079125]; SYCE1 (BioGRID) [PMID 33961781]; SYNC (IntAct/BioGRID) [PMID 28514442, 33961781]; SYNRG (IntAct) [PMID 37100772]; TAF1 (BIND) [PMID 12808131]; TCP10L3 (BioGRID) [PMID 33961781]; TFPT (IntAct/BioGRID) [PMID 27173435]; TGOLN2 (IntAct/BioGRID) [PMID 29568061]; TMEM266 (IntAct/BioGRID) [PMID 28514442, 33961781]; TMEM31 (BioGRID) [PMID 33961781]; TMEM74 (BioGRID) [PMID 33961781]; TNS4 (IntAct/BioGRID) [PMID 32296183].
RABEP1 interacts with TP53 (BioGRID) [PMID 32807901]; TRAF7 (BioGRID) [PMID 33961781]; TRAPPC2L (IntAct/BioGRID) [PMID 32296183]; TRIM14 (BioGRID) [PMID 29053956]; TRIM25 (BioGRID) [PMID 29117863]; TRIM26 (IntAct/BioGRID) [PMID 21988832]; TRIM67 (BioGRID) [PMID 36215168]; TSC2 (HPRD) [PMID 9045618]; TSHZ2 (IntAct/BioGRID) [PMID 32296183]; TUFT1 (IntAct/BioGRID) [PMID 27173435]; UACA (BioGRID) [PMID 22939629]; UBC (BioGRID) [PMID 23314748, 28190767]; UBTFL1 (IntAct/BioGRID) [PMID 32296183]; USP2 (IntAct/BioGRID) [PMID 32296183]; UTP14C (IntAct/BioGRID) [PMID 32296183]; VASP (BioGRID) [PMID 34079125]; VIRMA (BioGRID) [PMID 29507755]; VPS33B (BioGRID) [PMID 29778605]; VPS52 (BioGRID) [PMID 33961781]; VPS53 (IntAct/BioGRID) [PMID 27173435]; WASHC3 (IntAct/BioGRID) [PMID 32296183]; YEATS4 (IntAct/BioGRID) [PMID 27173435]; YWHAB (IntAct/BioGRID) [PMID 28514442, 33961781, 35271311, 36931259]; YWHAE (BioGRID) [PMID 17979178, 35271311]; YWHAG (IntAct/BioGRID/HPRD) [PMID 15324660, 17353931, 28514442, 33961781, 35271311, 36931259].
RABEP1 interacts with YWHAH (IntAct/BioGRID) [PMID 17979178, 28514442, 33961781, 36931259]; YWHAQ (IntAct/BioGRID) [PMID 17353931, 28514442, 33961781, 36931259]; YWHAZ (IntAct/BioGRID) [PMID 28514442, 33961781, 35271311]; ZNF438 (IntAct/BioGRID) [PMID 32296183]; ZNF512B (IntAct/BioGRID) [PMID 32296183]; ZNF774 (IntAct/BioGRID) [PMID 32296183]; ZRANB1 (BioGRID) [PMID 35944360]; ZYX (BioGRID) [PMID 34079125].
RABEP1 is in a complex with AP1G1 (CORUM) [PMID 11872161]; RAB5A (CORUM) [PMID 9323142]; RABGEF1 (CORUM) [PMID 9323142].